# 3,4-DICHLOROPHENOL

Organism: Homo sapiens
Source: DSigDB
Evidence: PubChem bioassay activity

Targets (2):
- ESR1 (estrogen receptor 1): Ratio Potency (uM) 54.0817 uM; Potency 60.6957 uM
- NFE2L2 (NFE2 like bZIP transcription factor 2): Ratio Potency (uM) 19.7814 uM
